Organism: Mus musculus
Source: Gene Ontology annotations
Aspect: molecular function
Evidence codes: IDA direct assay; IEA electronic annotation; ISO sequence orthology; ISS sequence or structural similarity

Genes annotated directly (6):
- Aldh1a3: enables, IDA PMID:11044606; ISO; IEA
- Aldh1l1: enables, ISO
- Aldh3a1: enables, IDA PMID:12610736; IDA PMID:742739; IEA; ISS (occurs in cytosol); 1 more
- Aldh3b1: enables, IEA; ISO PMID:20699116
- Aldh3b2: enables, ISO
- Aldh3b3: enables, ISO

Further genes annotated to more specific terms (32):
Aldh16a1, Hsd17b13, Aldh5a1, Akr1c13, Akr1c14, Aldh1a7, Adh4, Akr1b8, Akr1b7, Aldh1l2, Akr1c18, Suclg2, Adh5, Aldh8a1, Aldh9a1, Aldh7a1, Aldh1a1, Akr1c19, Aldh1b1, Akr1c21, Rdh11, Akr1c6, Dhrs4, Akr1c20, Aldh3a2,
Akr1b10, Aldh1a2, Akr1c12, Aldh2, Aldh4a1, Akr1b1, Akr1cl

GO term: aldehyde dehydrogenase [NAD(P)+] activity
Catalysis of the reaction: an aldehyde + NAD(P)+ + H2O = an acid + NAD(P)H + H+.
Identifier: GO:0004030
Parent terms: is a oxidoreductase activity, acting on the aldehyde or oxo group of donors, NAD or NADP as acceptor
Child terms with annotated genes: aldehyde dehydrogenase (NAD+) activity (37); L-aminoadipate-semialdehyde dehydrogenase [NAD(P)+] activity (1); aldehyde dehydrogenase (NADP+) activity (4)
